decreased protein export from nucleus
Schizosaccharomyces pombe, PomBase single-locus phenotype annotations

A cellular process phenotype observed in the vegetative growth phase of the life cycle in which the occurrence of protein export from nucleus is decreased. Export of all proteins or a specific protein may be affected.

Identifier: FYPO:0001920
Synonyms: decreased protein export from nucleus during vegetative growth; reduced protein export from nucleus
Parent terms: is a abnormal protein export from nucleus during vegetative growth; is a decreased nuclear export

Genes whose perturbation gives this phenotype (3):
- crm1 (karyopherin/importin beta family nuclear export signal receptor Crm1): crm1-809 (amino_acid_mutation, Not assayed or wild type, microscopy) PMID:10233152; crm1-809 (amino_acid_mutation, Not assayed or wild type, microscopy) PMID:9368044
- cut2 (securin cut2): cut2+ (wild_type, Overexpression, microscopy) PMID:26527280
- mid1 (anillin-related medial ring protein Mid1): mid1-deltaNES2 (partial_amino_acid_deletion, Not assayed or wild type, microscopy) PMID:10930468; mid1-deltaNES1 (partial_amino_acid_deletion, Not assayed or wild type, microscopy) PMID:10930468
